# PD230712

Organism: Homo sapiens
Source: Probes & Drugs

Targets (7):
- AMPC: biochemical pActivity 6.15
- GAA (alpha glucosidase): biochemical pActivity 4.3
- HTT (huntingtin): biochemical pActivity 4.9
- KDM4E (lysine demethylase 4E): biochemical pActivity 4.55
- LMNA (lamin A/C): biochemical pActivity 4.65
- MAPT (microtubule associated protein tau): biochemical pActivity 4.85
- RORC (RAR related orphan receptor C): biochemical pActivity 6.4
